Organism: Rattus norvegicus
Source: Gene Ontology annotations (part 3 of 3)
Aspect: cellular component
Evidence codes: EXP inferred from experiment; IBA biological aspect of ancestor; IDA direct assay; IEA electronic annotation; IEP expression pattern; IMP mutant phenotype; ISO sequence orthology; ISS sequence or structural similarity; NAS non-traceable author statement

Genes annotated directly, continued:
- Ptprz1: is active in, IDA (part of neocortex) PMID:15982644; IDA (part of hippocampal formation) PMID:15982644
- Pum2: is active in, IDA (part of hippocampal formation) PMID:16775137
- Rab11a: is active in, IDA (part of hippocampal formation) PMID:18045925; IMP (part of hippocampal formation) PMID:18045925; IEA; ISO
- Rab5a: is active in, IDA (part of hippocampal formation) PMID:15629704; IMP (part of hippocampal formation) PMID:15629704
- Rab5al1: is active in, IDA (part of hippocampal formation) PMID:15629704; IMP (part of hippocampal formation) PMID:15629704
- Rab8a: is active in, IDA (part of hippocampal formation) PMID:15297461; IMP (part of hippocampal formation) PMID:15297461; IDA (part of hippocampal formation) PMID:18045925; IMP (part of hippocampal formation) PMID:18045925
- Rabac1: is active in, IDA (part of hippocampal formation) PMID:31074746
- Ramp1: is active in, IDA (part of spinal cord) PMID:17614212
- Rapgef4: is active in, EXP (part of cerebral cortex) PMID:19734897; IDA (part of cerebral cortex) PMID:19734897; IMP (part of cerebral cortex) PMID:19734897
- Rasgrf1: is active in, EXP (part of hippocampal formation) PMID:14622581; IDA (part of hippocampal formation) PMID:14622581
- Rasgrf2: is active in, IDA (part of hippocampal formation) PMID:23940355; ISO
- Rbmx: is active in, EXP (part of hippocampal formation) PMID:22238095; IDA (part of hippocampal formation) PMID:22238095; IEP (part of hippocampal formation) PMID:22238095; IMP (part of hippocampal formation) PMID:22238095
- Rheb: is active in, IDA (part of hippocampal formation) PMID:24889507; IMP (part of hippocampal formation) PMID:24889507
- Rims1: is active in, IDA (part of hippocampal formation) PMID:27462810; ISO
- Rims3: is active in, IDA PMID:23303958; IDA (part of hippocampal formation) PMID:23303958; IMP PMID:23303958; IMP (part of hippocampal formation) PMID:23303958
- Rims4: is active in, IDA PMID:23303958; IDA (part of brain) PMID:23303958; IDA (part of hippocampal formation) PMID:23303958; IEP (part of brain) PMID:23303958; 3 more
- Rmdn3: is active in, IDA (part of hippocampal formation) PMID:30841933; IEP (part of hippocampal formation) PMID:30841933
- Rnf10: is active in, IDA (part of hippocampal formation) PMID:26977767; IEP (part of hippocampal formation) PMID:26977767; IMP (part of hippocampal formation) PMID:26977767
- Rnf138: is active in, IDA (part of cerebral cortex) PMID:28167673; IEP (part of cerebral cortex) PMID:28167673
- Rnf216: is active in, IDA (part of hippocampal formation) PMID:24945773; IMP (part of hippocampal formation) PMID:24945773
- Ror2: is active in, IDA (part of hippocampal formation) PMID:26003414; IMP (part of hippocampal formation) PMID:26003414; IDA (part of hippocampal formation) PMID:26311509; IMP (part of hippocampal formation) PMID:26311509
- Rps27: is active in, EXP (part of brain) PMID:23622064; IDA (part of brain) PMID:23622064
- Rps6ka1: is active in, IDA (part of forebrain) PMID:10517950; IDA (part of hippocampal formation) PMID:10517950; IEP (part of forebrain) PMID:10517950; IEP (part of hippocampal formation) PMID:10517950
- Rtn3: is active in, IDA (part of cerebral cortex) PMID:14746891
- Rtn4: is active in, IDA (part of cerebral cortex) PMID:24966370; ISO
- Rtn4r: is active in, IDA (part of cerebral cortex) PMID:24966370; ISO
- Sacm1l: is active in, EXP (part of hippocampal formation) PMID:23838184; IDA (part of hippocampal formation) PMID:23838184; IEP (part of hippocampal formation) PMID:23838184; IMP (part of hippocampal formation) PMID:23838184; 1 more
- Samd4a: is active in, IDA (part of hippocampal formation) PMID:22201125; IEP (part of hippocampal formation) PMID:22201125
- Sarm1: is active in, IDA (part of hippocampal formation) PMID:21555464; IMP (part of hippocampal formation) PMID:21555464
- Scn10a: is active in, IDA (part of dorsal root ganglion) PMID:19162133
- Scn11a: is active in, IDA (part of dorsal root ganglion) PMID:19162133
- Scn8a: is active in, IDA (part of neocortex) PMID:10779552
- Scrib: is active in, IDA (part of hippocampal formation) PMID:25310985; IMP (part of hippocampal formation) PMID:25310985
- Sdc2: is active in, IDA (part of hippocampal formation) PMID:17548511; IMP (part of hippocampal formation) PMID:17548511; IDA (part of brain) PMID:9660869; IDA (part of hippocampal formation) PMID:9971750; 1 more
- Sema4f: is active in, IDA (part of hippocampal formation) PMID:11483650; IEP (part of hippocampal formation) PMID:11483650; IMP (part of hippocampal formation) PMID:11483650
- Senp1: is active in, IDA (part of hippocampal formation) PMID:29425794; IMP (part of hippocampal formation) PMID:29425794
- Septin11: is active in, IDA (part of cerebellum) PMID:19380581
- Septin7: is active in, IDA (part of hippocampal formation) PMID:17935993; IMP (part of hippocampal formation) PMID:17935993; EXP (part of hippocampal formation) PMID:28065648; IDA (part of hippocampal formation) PMID:28065648; 1 more
- Sh3gl1: is active in, IDA (part of hippocampal formation) PMID:17088211; IBA
- Sh3gl2: is active in, IDA (part of hippocampal formation) PMID:17088211; IBA; ISO
- Sh3gl3 (SH3 domain containing GRB2 like 3, endophilin A3): is active in, IDA (part of hippocampal formation) PMID:17088211; IMP (part of hippocampal formation) PMID:17088211; IBA
- Sh3glb2: is active in, IDA (part of hippocampal formation) PMID:26776730; IEP (part of hippocampal formation) PMID:26776730; IMP (part of hippocampal formation) PMID:26776730
- Sh3kbp1: is active in, IDA (part of striatum) PMID:20551902
- Shank2: is active in, IDA (part of hippocampal formation) PMID:10414979; IDA (part of hippocampal formation) PMID:21217644; IMP (part of hippocampal formation) PMID:21217644
- Shank3: is active in, IDA (part of brain) PMID:10433269; IEP (part of brain) PMID:10433269; IDA (part of hippocampal formation) PMID:15894489; IEP (part of hippocampal formation) PMID:15894489; 5 more
- Sharpin: is active in, IDA (part of cerebellum) PMID:11178875; IDA (part of hippocampal formation) PMID:11178875; IEP (part of cerebellum) PMID:11178875; IEP (part of hippocampal formation) PMID:11178875
- Shh: is active in, IDA (part of hippocampal formation) PMID:22446553
- Shroom4: is active in, IDA (part of hippocampal formation) PMID:28262662
- Sigmar1: is active in, IDA (part of hippocampal formation) PMID:20018732; IMP (part of hippocampal formation) PMID:20018732
- Sipa1l1: is active in, IDA (part of hippocampal formation) PMID:11502259; IMP (part of hippocampal formation) PMID:11502259
- Sipa1l2: is active in, IDA (part of hippocampal formation) PMID:31784514; IBA; ISO
- Sipa1l3: is active in, IDA (part of hippocampal formation) PMID:26364583; IEP (part of hippocampal formation) PMID:26364583; IMP (part of hippocampal formation) PMID:26364583
- Sirt2: is active in, EXP (part of hippocampal formation) PMID:28793258; IDA (part of hippocampal formation) PMID:28793258; IEP (part of hippocampal formation) PMID:28793258; IMP (part of hippocampal formation) PMID:28793258
- Slc12a5 (solute carrier family 12 member 5): is active in, IDA (part of hippocampal formation) PMID:21878564; IMP (part of hippocampal formation) PMID:21878564
- Slc16a7 (solute carrier family 16 member 7): is active in, IDA (part of hippocampal formation) PMID:15749979
- Slc2a3: is active in, IDA (part of hippocampal formation) PMID:21307237; IEP (part of hippocampal formation) PMID:21307237
- Slc4a8: is active in, ISO | located in, IDA (part of brain) PMID:22102085; IEA; ISO
- Slc6a17 (solute carrier family 6 member 17): is active in, IDA (part of brain) PMID:10103130; IEP (part of brain) PMID:10103130
- Slc6a7: is active in, IDA (part of brain) PMID:9870934; IDA (part of striatum) PMID:9870934; IEP (part of brain) PMID:9870934; IEP (part of striatum) PMID:9870934
- Slc6a8: is active in, IDA (part of hippocampal formation) PMID:20731764
- Slitrk1: is active in, IDA (part of hippocampal formation) PMID:27273464; IMP (part of hippocampal formation) PMID:27273464; IDA (part of hippocampal formation) PMID:29983322; IBA; 2 more
- Slitrk5: is active in, IDA (part of striatum) PMID:20418887; IMP (part of striatum) PMID:20418887
- Snap23: is active in, IDA (part of hippocampal formation) PMID:20118925
- Snap25: is active in, EXP (part of brain) PMID:8103915; IDA (part of brain) PMID:8103915; IEP (part of brain) PMID:8103915; ISO
- Snapin: is active in, IDA (part of hippocampal formation) PMID:20696250
- Sos1: is active in, IDA (part of forebrain) PMID:10517950; IDA (part of hippocampal formation) PMID:10517950; IEP (part of forebrain) PMID:10517950; IEP (part of hippocampal formation) PMID:10517950
- Sparc: is active in, EXP (part of midbrain) PMID:21788491; IDA (part of midbrain) PMID:21788491
- Sparcl1: is active in, IDA (part of cerebral cortex) PMID:17151913; EXP (part of midbrain) PMID:21788491; IDA (part of midbrain) PMID:21788491; ISO
- Sptan1: is active in, IDA (part of hippocampal formation) PMID:11454415
- Sptb: is active in, IDA (part of hippocampal formation) PMID:11454415; IEA; ISO
- Sptbn1: is active in, IDA (part of hippocampal formation) PMID:27220554
- Sqstm1: is active in, IDA (part of hippocampal formation) PMID:28231469
- Src: is active in, IDA (part of brain) PMID:14529711; IEP (part of brain) PMID:14529711; EXP (part of spinal cord) PMID:9005855; IDA (part of spinal cord) PMID:9005855
- Srpx2: is active in, IDA (part of cerebral cortex) PMID:24179158; IEP (part of cerebral cortex) PMID:24179158; IMP (part of cerebral cortex) PMID:24179158
- Stat3: is active in, EXP (part of hippocampal formation) PMID:22284190; IDA (part of hippocampal formation) PMID:22284190; IEP (part of hippocampal formation) PMID:22284190; IMP (part of hippocampal formation) PMID:22284190
- Stau1: is active in, IDA (part of hippocampal formation) PMID:21635779; IMP (part of hippocampal formation) PMID:21635779
- Stau2: is active in, IDA (part of hippocampal formation) PMID:16418534
- Stk38: is active in, IDA (part of hippocampal formation) PMID:22445341; IMP (part of hippocampal formation) PMID:22445341
- Stk38l: is active in, IDA (part of hippocampal formation) PMID:22445341; IMP (part of hippocampal formation) PMID:22445341
- Strn: is active in, IDA (part of striatum) PMID:9607707
- Strn4: is active in, IDA (part of hippocampal formation) PMID:28442576; IMP (part of hippocampal formation) PMID:28442576
- Stx12 (syntaxin 12): is active in, IDA (part of hippocampal formation) PMID:17145503
- Stx1a: is active in, EXP (part of cerebral cortex) PMID:7901002; IDA (part of cerebral cortex) PMID:7901002; IEP (part of cerebral cortex) PMID:7901002
- Stx4: is active in, IDA (part of hippocampal formation) PMID:20434989; IMP (part of hippocampal formation) PMID:20434989; ISO | located in, IEA
- Sumo3: is active in, IEA
- Sv2b: is active in, IDA (part of cerebral cortex) PMID:22275882
- Syn2: is active in, ISO | located in, ISO
- Syncrip: is active in, IDA (part of hippocampal formation) PMID:20131911
- Syndig1: is active in, EXP (part of hippocampal formation) PMID:20152115; IDA (part of hippocampal formation) PMID:20152115; IEP (part of hippocampal formation) PMID:20152115; IMP (part of hippocampal formation) PMID:20152115
- Syne1: is active in, IDA (part of hippocampal formation) PMID:15541315; IEP (part of hippocampal formation) PMID:15541315; IMP (part of hippocampal formation) PMID:15541315; IDA (part of hippocampal formation) PMID:24191017; 2 more
- Syngap1: is active in, IDA (part of hippocampal formation) PMID:21736925; ISO
- Synpo: is active in, IDA (part of hippocampal formation) PMID:10701442; ISO
- Syt6 (synaptotagmin 6): is active in, IDA (part of hippocampal formation) PMID:26216953; IMP (part of hippocampal formation) PMID:26216953
- Tamalin: is active in, IDA (part of brain) PMID:11850456; IEP (part of brain) PMID:11850456; IMP (part of brain) PMID:11850456; IBA; 2 more | located in, IEA
- Tanc1: is active in, IDA (part of hippocampal formation) PMID:21068316; IMP (part of hippocampal formation) PMID:21068316; IBA
- Tanc2 (tetratricopeptide repeat, ankyrin repeat and coiled-coil containing 2): is active in, IDA (part of hippocampal formation) PMID:21068316; IMP (part of hippocampal formation) PMID:21068316; EXP (part of hippocampal formation) PMID:30021165; IDA (part of hippocampal formation) PMID:30021165; 1 more
- Taok2: is active in, IDA (part of hippocampal formation) PMID:17988630; IEP (part of hippocampal formation) PMID:17988630; IMP (part of hippocampal formation) PMID:17988630; IDA (part of hippocampal formation) PMID:28065648; 1 more
- Tenm1: is active in, IBA
- Tenm2: is active in, IDA (part of cerebral cortex) PMID:21724987; IEP (part of cerebral cortex) PMID:21724987; IMP (part of cerebral cortex) PMID:21724987; IBA
- Tent2: is active in, IDA (part of hippocampal formation) PMID:22727665; IEP (part of hippocampal formation) PMID:22727665; IMP (part of hippocampal formation) PMID:22727665
- Tfrc: is active in, IDA (part of hippocampal formation) PMID:17145503
- Tgoln2: is active in, IDA (part of hippocampal formation) PMID:33239744
- Tiam1: is active in, IDA (part of cerebral cortex) PMID:15721239; IDA (part of hippocampal formation) PMID:15721239; IMP (part of cerebral cortex) PMID:15721239
- Tnc (tenascin C): is active in, IDA PMID:21734302
- Tnik: is active in, IDA (part of hippocampal formation) PMID:20838393; ISO
- Tprg1l: is active in, IDA (part of brainstem) PMID:26212709; IMP (part of brainstem) PMID:26212709
- Traf6: is active in, IDA (part of hippocampal formation) PMID:28973854; IEP (part of hippocampal formation) PMID:28973854; IMP (part of hippocampal formation) PMID:28973854; EXP (part of hippocampal formation) PMID:33363141; 4 more
- Trim3: is active in, IDA (part of brain) PMID:20352094; IDA (part of hippocampal formation) PMID:20352094; IEP (part of brain) PMID:20352094; IEP (part of hippocampal formation) PMID:20352094; 1 more
- Trim47: is active in, IDA (part of hippocampal formation) PMID:36211980; IEP (part of hippocampal formation) PMID:36211980; IMP (part of hippocampal formation) PMID:36211980
- Trio: is active in, IDA (part of hippocampal formation) PMID:27907191; IEP (part of hippocampal formation) PMID:27907191; IMP (part of hippocampal formation) PMID:27907191; ISO
- Tsc2: is active in, IDA (part of hippocampal formation) PMID:24889507; IMP (part of hippocampal formation) PMID:24889507
- Ube2n: is active in, IDA (part of hippocampal formation) PMID:28973854; IEP (part of hippocampal formation) PMID:28973854; IMP (part of hippocampal formation) PMID:28973854
- Ube2v1: is active in, IDA (part of hippocampal formation) PMID:28973854; IEP (part of hippocampal formation) PMID:28973854; IMP (part of hippocampal formation) PMID:28973854
- Ube2v1l1: is active in, IDA (part of hippocampal formation) PMID:28973854; IEP (part of hippocampal formation) PMID:28973854; IMP (part of hippocampal formation) PMID:28973854
- Usp46: is active in, IDA (part of hippocampal formation) PMID:26077708; IEP (part of hippocampal formation) PMID:26077708; IMP (part of hippocampal formation) PMID:26077708
- Usp8: is active in, IDA (part of hippocampal formation) PMID:25505317; IEP (part of hippocampal formation) PMID:25505317; IMP (part of hippocampal formation) PMID:25505317
- Vamp4: is active in, IDA (part of hippocampal formation) PMID:34496238; IMP (part of hippocampal formation) PMID:34496238
- Vangl2: is active in, IDA (part of hippocampal formation) PMID:26257100; IMP (part of hippocampal formation) PMID:26257100; IEA; ISO
- Vapb: is active in, IDA (part of hippocampal formation) PMID:30841933; IEP (part of hippocampal formation) PMID:30841933
- Vasp: is active in, IDA (part of hippocampal formation) PMID:25293574; IMP (part of hippocampal formation) PMID:25293574
- Vcp: is active in, IDA (part of cerebral cortex) PMID:22105171; IDA (part of hippocampal formation) PMID:22105171; IMP (part of cerebral cortex) PMID:22105171; IMP (part of hippocampal formation) PMID:22105171
- Vgf: is active in, EXP (part of hippocampal formation) PMID:14645472; IDA (part of hippocampal formation) PMID:14645472
- Wasl: is active in, EXP (part of hippocampal formation) PMID:18430734; IDA (part of hippocampal formation) PMID:18430734; IMP (part of hippocampal formation) PMID:18430734; ISO
- Wnt5a: is active in, IDA (part of hippocampal formation) PMID:19332546; IEP (part of hippocampal formation) PMID:19332546; IMP (part of hippocampal formation) PMID:19332546; EXP (part of hippocampal formation) PMID:26311509; 2 more
- Yes1: is active in, IDA (part of brain) PMID:14529711; IEP (part of brain) PMID:14529711
- Ywhae: is active in, EXP (part of cerebellum) PMID:19477150; IDA (part of cerebellum) PMID:19477150
- Zdhhc2: is active in, EXP (part of hippocampal formation) PMID:19596852; IDA (part of hippocampal formation) PMID:19596852; IEP (part of hippocampal formation) PMID:19596852
- Zdhhc5: is active in, IDA (part of hippocampal formation) PMID:26334723; IMP (part of hippocampal formation) PMID:26334723; IEA; ISO

Genes annotated directly: is active in, ISO (252):
Slc9a6, Ryk, Psen2, Tnr, Dclk1, Grin2c, Efr3a, Dact1, Prkar2a, Akap9, Kpna1, Camkv, Erbb4, Sv2a, Unc13a, Hnrnpab, Adgrl2, Cyth2, Kpna2, Cblb, Ube2i, Clstn3, Pip5k1c, Neo1, Actn1,
Lrp1, Homer2, Dip2a, Iqsec2, Cpt1c, Rpl22, Slc1a2, Pi4k2a, Clta, Adora2b, Nrxn3, Slc30a3, Olfm1, Plcg1, Nrg1, Ywhaz, Mlf2, Kif3b, Stx3, Hras, Sez6l, Ppp3cb, Cd47, Srgap3, Kcnj4,
Braf, Dixdc1, Il1rapl2, Pak3, Ap2a1, Coro1b, Cdh6, Acan, Iqsec1, Grm4, Dstn, Bdnf, Ppp2r1a, Prune2, Cc2d1a, Psd3, Pak1, Crtac1, Plppr4, Prrt2, Cpeb3, Mapk3, Ppp3ca, Rhog, Adam23,
Tspoap1, Thy1, Ncan, Vwc2, Apc, Shisa7, Rpsa, Egln1, Ube3a, Akt1, Kif21b, Actb, Cpsf2, Dicer1, Zdhhc8, Rab7a, Napb, Nrn1, Fbxl20, Cntnap1, Abl2, Cspg5, Celsr3, Fxyd6, Porcn,
Cnnm2, Cdh8, Ppp2r1b, Htt, Anp32e, Nae1, Ngef, Slc1a6, Prickle2, Dapk1, Dtnbp1, Dgkq, Nrxn2, Ago2, Dab1, Rabep1, Erc2, Cacna1a, Arpc5l, Slc1a7, Synj1, Ntng1, Mark1, Robo2, Snx27,
Pcdh10, Nptxr, Pura, Tafa4, Kcnn2, Myo6, Adcy8, Scn2a, Asap1, Nrcam, Fgf22, Zdhhc17, Rela, Rnf220, Dock1, Rps6kb1, Cnr1, Syt10, Dvl3, Lingo1, Ntng2, Brinp1, L1cam, Plxna1, Ntn1,
Ctnnb1, Pacsin2, Rock2, Rgs19, Apbb1, Apoe, Tacc3, Psd2, Itgb5, Lrp8, Gucy1a1, Pdxp, Csmd2, Srcin1, Lpar2, Apba1, Unc13b, Grid2ip, Dnm1, Carmil3, Rnf19a, Vamp1, C1ql3, Atad1, Vldlr,
Vamp2, Mapk14, Gipc1, Amph, Ablim3, Erc1, Kif2c, Cxadr, Tenm4, Arpc2, Rims2, Mob4, Adcy1, Prkar1a, Pfn1, Kif3a, Cltc, Vezt, Appl1, Sumo2, Fabp5, Stxbp1, Cadm1, Chmp2a, Gnao1,
Homer3, Prkaca, Nrxn1, S1pr2, Nxph1, Abi2, Atp8a1, Ppfia3, Rgs7, Cpeb2, Pias3, Htr4, Adgrb2, Fam107a, Il1rap, Cadps2, Fgfr1, Syt17, Rab4a, Sumo1, Cacna1h, Fbxo45, Clasp2, Syt7, Podxl,
Igf1, Cpne4, Eef1d, Arpc1a, Rhoa, Crhr1, Aurka, Rac1, Tpd52, Kpna2l1, Plg, Ube2m, Adam22, Cdc42, Igf1r, Prickle1, Clstn2, Olfm2, Plcxd3, Als2, Dock10, C1qa, Cdh9, Nedd4l, Elfn1,
Rap1b, Abhd6

Genes annotated directly: is active in, IEA; ISO (118):
- Actc1 (actin, alpha, cardiac muscle 1)
- Agap2 (ArfGAP with GTPase domain, ankyrin repeat and PH domain 2)
- Ano1 (anoctamin 1)
- Ano2 (anoctamin 2)
- Ap3d1 (adaptor related protein complex 3 subunit delta 1)
- Ap3m2 (adaptor related protein complex 3 subunit mu 2)
- Arf4 (ARF GTPase 4)
- Arhgap22 (Rho GTPase activating protein 22)
- Arhgef15 (Rho guanine nucleotide exchange factor 15)
- Btbd9 (BTB domain containing 9)
- C1ql2 (complement C1q like 2)
- C9orf72 (C9orf72, member of C9orf72-SMCR8 complex)
- Cacnb4 (calcium voltage-gated channel auxiliary subunit beta 4)
- Cacng2 (calcium voltage-gated channel auxiliary subunit gamma 2)
- Calb1 (calbindin 1)
- Cap1 (cyclase associated actin cytoskeleton regulatory protein 1)
- Casp3 (caspase 3)
- Casr (calcium-sensing receptor)
- Cbln2 (cerebellin 2 precursor)
- Cbln4 (cerebellin 4 precursor)
- Cdh11 (cadherin 11)
- Cnih3 (cornichon family AMPA receptor auxiliary protein 3)
- Cnrip1 (cannabinoid receptor interacting protein 1)
- Cntn1 (contactin 1)
- Coro1a (coronin 1A)
- Cplx1 (complexin 1)
- Cplx2 (complexin 2)
- Creld1 (CRELD disulfide isomerase 1)
- Ctbp2 (C-terminal binding protein 2)
- Cul3 (cullin 3)
- Dgcr8 (DGCR8 microprocessor complex subunit)
- Dgke (diacylglycerol kinase epsilon)
- Disc1 (DISC1 scaffold protein)
- Dlg5 (discs large MAGUK scaffold protein 5)
- Dpysl5 (dihydropyrimidinase-like 5)
- Drosha (drosha ribonuclease III)
- Dvl1 (dishevelled segment polarity protein 1)
- Eea1 (early endosome antigen 1)
- Elavl1 (ELAV like RNA binding protein 1)
- Elmod1 (ELMO domain containing 1)
- Ephb1 (Eph receptor B1)
- Faah (fatty acid amide hydrolase)
- Flrt3 (fibronectin leucine rich transmembrane protein 3)
- Fzd3 (frizzled class receptor 3)
- Fzd4 (frizzled class receptor 4)
- Gabrr1 (gamma-aminobutyric acid type A receptor subunit rho 1)
- Grid1 (glutamate ionotropic receptor delta type subunit 1)
- Grm2 (glutamate metabotropic receptor 2)
- Grm3 (glutamate metabotropic receptor 3)
- Hcn1 (hyperpolarization-activated cyclic nucleotide-gated potassium channel 1)
- Icam5 (intercellular adhesion molecule 5)
- Itgb3 (integrin subunit beta 3)
- Kifap3 (kinesin-associated protein 3)
- Lama5 (laminin subunit alpha 5)
- Lgi1 (leucine-rich, glioma inactivated 1)
- Lrrk2 (leucine-rich repeat kinase 2)
- Lrrtm3 (leucine rich repeat transmembrane neuronal 3)
- Map1b (microtubule-associated protein 1B)
- Mib1 (MIB E3 ubiquitin protein ligase 1)
- Napa (NSF attachment protein alpha)
- Nbea (neurobeachin)
- Ncdn (neurochondrin)
- Nedd8 (NEDD8 ubiquitin like modifier)
- Neurl1 (neuralized E3 ubiquitin protein ligase 1)
- Notch1 (notch receptor 1)
- Nrp1 (neuropilin 1)
- Nudt3 (nudix hydrolase 3)
- Osbpl2 (oxysterol binding protein-like 2)
- Pafah1b1 (platelet-activating factor acetylhydrolase 1b, regulatory subunit 1)
- Pak2 (p21 (RAC1) activated kinase 2)
- Pcdh17 (protocadherin 17)
- Pfn2 (profilin 2)
- Pgrmc2 (progesterone receptor membrane component 2)
- Phf24 (PHD finger protein 24)
- Pias1 (protein inhibitor of activated STAT, 1)
- Pik3c3 (phosphatidylinositol 3-kinase, catalytic subunit type 3)
- Plcb1 (phospholipase C beta 1)
- Plekha5 (pleckstrin homology domain containing A5)
- Plxnd1 (plexin D1)
- Ppm1h (protein phosphatase, Mg2+/Mn2+ dependent, 1H)
- Ppp2r2a (protein phosphatase 2, regulatory subunit B, alpha)
- Praf2 (PRA1 domain family, member 2)
- Prkar1b (protein kinase cAMP-dependent type I regulatory subunit beta)
- Prkar2b (protein kinase cAMP-dependent type II regulatory subunit beta)
- Psen1 (presenilin 1)
- Ptpro (protein tyrosine phosphatase, receptor type, O)
- Rab17 (RAB17, member RAS oncogene family)
- Rac3 (Rac family small GTPase 3)
- Rap1a (RAP1A, member of RAS oncogene family)
- Rgs14 (regulator of G-protein signaling 14)
- Rgs7bp (regulator of G-protein signaling 7 binding protein)
- Rgs9 (regulator of G-protein signaling 9)
- Sema3f (semaphorin 3F)
- Sema4b (semaphorin 4B)
- Sema4c (semaphorin 4C)
- Shank1 (SH3 and multiple ankyrin repeat domains 1)
- Shisa6 (shisa family member 6)
- Shisa9 (shisa family member 9)
- Slc17a5 (solute carrier family 17 member 5)
- Slc17a8 (solute carrier family 17 member 8)
- Snap47 (synaptosome associated protein 47)
- Snx6 (sorting nexin 6)
- Sorcs3 (sortilin-related VPS10 domain containing receptor 3)
- Syn3 (synapsin III)
- Syt1 (synaptotagmin 1)
- Syt4 (synaptotagmin 4)
- Tmem108 (transmembrane protein 108)
- Ube3b (ubiquitin protein ligase E3B)
- Usp14 (ubiquitin specific peptidase 14)
- Vhl (von Hippel-Lindau tumor suppressor)
- Vps18 (VPS18 core subunit of CORVET and HOPS complexes)
- Vps26b (VPS26 retromer complex component B)
- Vps35 (VPS35 retromer complex component)
- Wasf3 (WASP family member 3)
- Wdr1 (WD repeat domain 1)
- Wnt3a (Wnt family member 3A)
- Wnt7a (Wnt family member 7A)
- Ywhah (tyrosine 3-monooxygenase/tryptophan 5-monooxygenase activation protein, eta)

Genes annotated directly: is active in, IBA; ISO (17):
Adgra1, Adgrl3, C1qb, C1qc, Caly, Caskin1, Dlgap2, Dlgap3, Dlgap4, Inpp4a, Lrrc4c, Nrp2, Nsg2, Rimbp2, Sema3a, Slitrk4, Tenm3

Genes annotated directly: is active in, ISO | located in, IEA (4):
Fxr2 Nrg3 Pin1 Fxr1

Genes annotated directly: is active in, IBA; IEA; ISO (7):
- Slitrk2 (SLIT and NTRK-like family, member 2)
- Asic1 (acid sensing ion channel subunit 1)
- Actbl2 (actin, beta-like 2)
- Srgap2 (SLIT-ROBO Rho GTPase activating protein 2)
- Cbln1 (cerebellin 1 precursor)
- Lrfn5 (leucine rich repeat and fibronectin type III domain containing 5)
- Lrfn4 (leucine rich repeat and fibronectin type III domain containing 4)

Shown not to apply (1):
- Shisa7 : located in, ISO

Complexes and other annotated entities (14):
- GluK1-GluK3-GluK5 glutamate ionotropic kainate-type receptor complex: located in, NAS PMID:34706237
- GluK1-GluK2-GluK5 glutamate ionotropic kainate-type receptor complex: located in, NAS PMID:34706237
- GluK3 glutamate ionotropic kainate-type receptor complex: located in, NAS PMID:31311973
- GluK1-GluK2 glutamate ionotropic kainate-type receptor complex: located in, NAS PMID:34706237
- NLGN1(+SSA+SSB) - NRXN1-beta(-SS4) complex: located in, NAS PMID:16846852
- GluK2-GluK5 glutamate ionotropic kainate-type receptor complex: located in, NAS PMID:34706237
- GluK1-GluK3 glutamate ionotropic kainate-type receptor complex: located in, NAS PMID:34706237
- GluK1 glutamate ionotropic kainate-type receptor complex: located in, NAS PMID:34706237
- GluK2-GluK3 glutamate ionotropic kainate-type receptor complex: located in, NAS PMID:34706237
- GluK2 glutamate ionotropic kainate-type receptor complex: located in, NAS PMID:21893069
- NLGN1(-SSA-SSB) - NRXN1-beta(-SS4) complex: located in, NAS PMID:16846852
- GluK1-GluK5 glutamate ionotropic kainate-type receptor complex: located in, NAS PMID:34706237
- GluK1-GluK2-GluK3-GluK5 glutamate ionotropic kainate-type receptor complex: located in, NAS PMID:34706237
- GluK3-GluK5 glutamate ionotropic kainate-type receptor complex: located in, NAS PMID:34706237

Further genes annotated to more specific terms (9):
- Adgrb3 (adhesion G protein-coupled receptor B3)
- C1ql1 (complement C1q like 1)
- Chd4 (chromodomain helicase DNA binding protein 4)
- Elavl2 (ELAV like RNA binding protein 2)
- Mgll (monoglyceride lipase)
- Plxna4 (plexin A4)
- Plxnc1 (plexin C1)
- Sort1 (sortilin 1)
- Tmem240 (transmembrane protein 240)

GO term: glutamatergic synapse
A synapse that uses glutamate as a neurotransmitter.
Identifier: GO:0098978
Parent terms: is a synapse
Child terms with annotated genes: asymmetric, glutamatergic, excitatory synapse (20)
